Fibroblast, Stomach, Gastric Adenocarcinoma
Homo sapiens, CellMarker 2.0

Cell Ontology: CL:0000057
Papers: Single-cell dissection of intratumoral heterogeneity and lineage diversity in metastatic gastric adenocarcinoma. Nature medicine 2021 (PMID 33398161) | Single-cell profiling of infiltrating B cells and tertiary lymphoid structures in the TME of gastric adenocarcinomas. Oncoimmunology 2021 (PMID 34513317) | Single-Cell Atlas of Lineage States, Tumor Microenvironment, and Subtype-Specific Expression Programs in Gastric Cancer. Cancer discovery 2021 (PMID 34642171)
Tissue: Stomach
Condition: Gastric Adenocarcinoma

Marker genes (11):
- ACTA2 (actin alpha 2, smooth muscle): experiment (PMID 34642171)
- ASPN (asporin): experiment (PMID 34642171)
- COL1A1 (collagen type I alpha 1 chain): experiment (PMID 33398161)
- COL1A2 (collagen type I alpha 2 chain): experiment (PMID 33398161)
- CSPG4 (chondroitin sulfate proteoglycan 4): experiment (PMID 34642171)
- DCN (decorin): experiment (PMID 34513317)
- FAP (fibroblast activation protein alpha): experiment (PMID 34642171)
- PDGFA (platelet derived growth factor subunit A): experiment (PMID 34642171)
- RGS5 (regulator of G protein signaling 5): experiment (PMID 34642171)
- S100A4 (S100 calcium binding protein A4): experiment (PMID 34642171)
- TAGLN (transgelin): experiment (PMID 34642171)
